Organism: Homo sapiens
Source: Enrichr library Orphanet Augmented 2021
Set type: genes associated with a disease
Resource: http://www.orphadata.org/

Genes (101):
ACOT7, AKT1, AKT1S1, AP1S1, ARMC6, ATAD3A, ATP13A2, B4GALT2, BOP1, C8orf82, CENPB, CLUH, CPTP, DAPK3, DHCR7, DOHH, DOLPP1, DVL1, DYNC2I2, EIF4G1, ENDOG, FAM234A, FARSA, FASN, FBXL19,
FBXL6, FBXW9, GIPC1, GPAA1, GPRIN1, GPS1, HGH1, HRAS, HSPBP1, IRF2BP1, KLC2, LRFN4, LRRC45, MAP2K2, MAZ, MBD3, MEN1, MGAT4B, MON1A, MRPL12, MRPS34, NACC1, NCKIPSD, NCLN, NECAB3,
NELFB, NR2F6, P4HB, PAQR4, PCYT2, PEX10, POLRMT, PPP1R16A, PSMD2, PTDSS2, PTGES2, PTPA, RANGAP1, RECQL4, RFNG, RITA1, RPS6KA4, RPUSD1, SAC3D1, SCRIB, SCYL1, SDF4, SH3GL1, SLC25A1, SLC25A10,
SLC25A22, SLC27A4, SLC33A2, SLC4A2, SLC52A2, STUB1, TBL3, TELO2, THOP1, TMEM250, TOMM40, TPRN, TRAF7, TRIM28, TRMT61A, TTLL12, UBE2M, UBQLN4, UNC45A, USP5, VARS1, ZMYND19, ZNF205, ZNF282, ZNF598,
ZNF768

Gene list: Ichthyosis-prematurity syndrome ORPHA:88621
